Organism: Homo sapiens
Source: Harmonizome dataset GO Biological Process Annotations 2025
Set type: biological process
Association: gene-biological process associations from curated gene annotations
Measurement: association by literature curation

Genes (17):
NEDD4, BECN2, SH3GLB1, PIK3R4, TGFB1, LGMN, KIF16B, MVB12A, NEDD4L, RNF43, SNX25, UVRAG, SMURF1, ZNRF3, GPRASP1, BECN1, PCSK9

Gene set: receptor catabolic process
The chemical reactions and pathways resulting in the breakdown of a receptor molecule, a macromolecule that undergoes combination with a hormone, neurotransmitter, drug or intracellular messenger to initiate a change in cell function. (Gene Ontology, GO_0032801)
Link: http://amigo.geneontology.org/amigo/term/GO:0032801
